# TMEM25

Organism: Homo sapiens
Source: Enrichr library BioPlex 2017
Set type: proteins that physically interact with the named protein or belong to its complex
Resource: http://bioplex.hms.harvard.edu/

Genes (56):
MAN2A2 PCSK6 MGAT5 NID2 ARSA ITGA8 POGLUT1 FIGNL1 IARS2 POFUT4 AFG2B LPCAT4 TCTN1 P3H3 CHST10 SIRT3 LARGE1 LMLN TAFAZZIN TUBA4A FUZ PEX6 PLAT RPL23 GALNT18
ADAM9 CES3 NAMPT PAM ZNF302 PLXNA1 TUBB3 GDF11 BANP PDF DYNC2I1 LAMB2 TMEM132A LAMA5 TUBB8 ARSK LARGE2 ITGAV CERCAM LOXL2 COCH NGLY1 DHFR2 ERFE EEF1A2
CNTNAP3B CACNA2D2 HTRA3 HTRA1 NME4 BSCL2
